PMC11174978__F3
Homo sapiens, Harmonizome dataset PFOCR Pathway Figure Associations 2024

Understanding Fibrous Tissue in the Effective Healing of Rotator Cuff Injury (Pathway Figure Optical Character Recognition, )

Study: PMC11174978
Link: https://pfocr.wikipathways.org/figures/PMC11174978__F3.html
Set type: pathway
Association: protein-pathway associations extracted from figures in published literature
Measurement: association by literature curation

Genes (11):
- APC (APC regulator of Wnt signaling pathway)
- COL1A1 (collagen type I alpha 1 chain)
- COL1A2 (collagen type I alpha 2 chain)
- COL3A1 (collagen type III alpha 1 chain)
- CTNNB1 (catenin beta 1)
- GSK3B (glycogen synthase kinase 3 beta)
- MMP14 (matrix metallopeptidase 14)
- MMP7 (matrix metallopeptidase 7)
- SMAD2 (SMAD family member 2)
- SMAD3 (SMAD family member 3)
- SMAD4 (SMAD family member 4)
